# aha-1 (Aryl hydrocarbon receptor nuclear translocator homolog)

Organism: Caenorhabditis elegans
Source: TransmiR v3, ChIP-seq

Level 1: binding at a predicted promoter (2):
- cel-mir-249
- cel-mir-356a
